vacuole organization
Macaca mulatta, Gene Ontology annotations

A process that is carried out at the cellular level which results in the assembly, arrangement of constituent parts, or disassembly of a vacuole.

Identifier: GO:0007033
Synonyms: vacuole organisation
Parent terms: is a organelle organization
Child terms with annotated genes: lytic vacuole organization (48); vacuole fusion (3); autophagosome organization (74)
Aspect: biological process
Evidence codes: IBA biological aspect of ancestor; IEA electronic annotation

Genes annotated directly: involved in, IEA (6):
- ATF2 (activating transcription factor 2)
- ATG5 (autophagy related 5)
- NPR2 (natriuretic peptide receptor 2)
- RUFY4 (RUN and FYVE domain containing 4)
- VPS16 (VPS16 core subunit of CORVET and HOPS complexes)
- VPS54 (VPS54 subunit of GARP complex)

Genes annotated directly: involved in, IBA (6):
RAB7A, RAB7B, RAB9A, RAB9B, VPS11, VPS4B

Further genes annotated to more specific terms (117):
- ATP13A2 (ATPase cation transporting 13A2)
- GABARAPL1 (GABA type A receptor associated protein like 1)
- ATP10B (ATPase phospholipid transporting 10B (putative))
- TFE3 (transcription factor binding to IGHM enhancer 3)
- GBA1 (glucosylceramidase beta 1)
- HOOK3 (hook microtubule tethering protein 3)
- SRPX (sushi repeat containing protein X-linked)
- EMC6 (ER membrane protein complex subunit 6)
- VPS18 (VPS18 core subunit of CORVET and HOPS complexes)
- AP4M1 (adaptor related protein complex 4 subunit mu 1)
- GNPTAB (N-acetylglucosamine-1-phosphate transferase subunits alpha and beta)
- IRGQ (immunity related GTPase Q)
- LOC697670 (endosome/lysosome-associated apoptosis and autophagy regulator 1)
- AKTIP (AKT interacting protein)
- UBQLN2 (ubiquilin 2)
- TMEM175 (transmembrane protein 175)
- STX1B (syntaxin 1B)
- ATG4A (autophagy related 4A cysteine peptidase)
- BECN2 (beclin 2)
- ATG14 (autophagy related 14)
- PIK3C3 (phosphatidylinositol 3-kinase catalytic subunit type 3)
- F7C0Z6
- ABCA1 (ATP binding cassette subfamily A member 1)
- RAB33A (RAB33A, member RAS oncogene family)
- ATP2A2 (ATPase sarcoplasmic/endoplasmic reticulum Ca2+ transporting 2)
- ATG7 (autophagy related 7)
- CORO1A (coronin 1A)
- ATG4B (autophagy related 4B cysteine peptidase)
- TCIRG1 (T cell immune regulator 1, ATPase H+ transporting V0 subunit a3)
- AMBRA1 (autophagy and beclin 1 regulator 1)
- WDR45B (WD repeat domain 45B)
- RAB19 (RAB19, member RAS oncogene family)
- AP3B1 (adaptor related protein complex 3 subunit beta 1)
- ULK2 (unc-51 like autophagy activating kinase 2)
- BECN1 (beclin 1)
- ATG4D (autophagy related 4D cysteine peptidase)
- ATG4C (autophagy related 4C cysteine peptidase)
- STING1 (stimulator of interferon response cGAMP interactor 1)
- TP53INP1 (tumor protein p53 inducible nuclear protein 1)
- RB1CC1 (RB1 inducible coiled-coil 1)
- LOC114669717 (ras-related protein Rab-1B)
- GAA (alpha glucosidase)
- ATG10 (autophagy related 10)
- OSBPL9 (oxysterol binding protein like 9)
- MAP1LC3B (microtubule associated protein 1 light chain 3 beta)
- TRAF6 (TNF receptor associated factor 6)
- TMEM106B (transmembrane protein 106B)
- GABARAP (GABA type A receptor-associated protein)
- WIPI1 (WD repeat domain, phosphoinositide interacting 1)
- DNAJC16 (DnaJ heat shock protein family (Hsp40) member C16)
- AP3B2 (adaptor related protein complex 3 subunit beta 2)
- ZKSCAN3 (zinc finger with KRAB and SCAN domains 3)
- FHIP1B (FHF complex subunit HOOK interacting protein 1B)
- TPCN2 (two pore segment channel 2)
- ARF5 (ADP ribosylation factor 5)
- GRN (granulin precursor)
- RAB34 (RAB34, member RAS oncogene family)
- MFSD8 (major facilitator superfamily domain containing 8)
- MYO7A (myosin VIIA)
- RAB20 (RAB20, member RAS oncogene family)
- VPS39 (VPS39 subunit of HOPS complex)
- ATG9A (autophagy related 9A)
- ZFYVE26 (zinc finger FYVE-type containing 26)
- ATG16L2 (autophagy related 16 like 2)
- HOOK2 (hook microtubule tethering protein 2)
- PDZD8 (PDZ domain containing 8)
- WIPI2 (WD repeat domain, phosphoinositide interacting 2)
- ATG2B (autophagy related 2B)
- WDR45 (WD repeat domain 45)
- TRIM32 (tripartite motif containing 32)
- LOC702827 (gamma-aminobutyric acid receptor-associated protein)
- ULK1 (unc-51 like autophagy activating kinase 1)
- RAB1B (RAB1B, member RAS oncogene family)
- ACP2 (acid phosphatase 2, lysosomal)
- MAP1LC3C (microtubule associated protein 1 light chain 3 gamma)
- HPS4 (HPS4 biogenesis of lysosomal organelles complex 3 subunit 2)
- ATG101 (autophagy related 101)
- PIKFYVE (phosphoinositide kinase, FYVE-type zinc finger containing)
- LAMTOR1 (late endosomal/lysosomal adaptor, MAPK and MTOR activator 1)
- TP53INP2 (tumor protein p53 inducible nuclear protein 2)
- ATG3 (autophagy related 3)
- LYSET (lysosomal enzyme trafficking factor)
- TMEM41B (transmembrane protein 41B)
- OSBPL11 (oxysterol binding protein like 11)
- CLN5 (CLN5 lysosomal BMP synthase)
- SMURF1 (SMAD specific E3 ubiquitin protein ligase 1)
- ATG12 (autophagy related 12)
- CLVS2 (clavesin 2)
- ULK3 (unc-51 like kinase 3)
- ATG16L1 (autophagy related 16 like 1)
- RAB1A (RAB1A, member RAS oncogene family)
- PACS2 (phosphofurin acidic cluster sorting protein 2)
- GABARAPL2 (GABA type A receptor associated protein like 2)
- VMP1 (vacuole membrane protein 1)
- OSBPL10 (oxysterol binding protein like 10)
- RAB39A (RAB39A, member RAS oncogene family)
- LOC700142 (endosome/lysosome-associated apoptosis and autophagy regulator 1)
- HOOK1 (hook microtubule tethering protein 1)
- LRBA (LPS responsive beige-like anchor protein)
- ATG13 (autophagy related 13)
- ARFIP2 (ADP ribosylation factor interacting protein 2)
- F7HI62
- MBTPS1 (membrane bound transcription factor peptidase, site 1)
- CLN3 (CLN3 lysosomal/endosomal transmembrane protein, battenin)
- BCAS3 (BCAS3 microtubule associated cell migration factor)
- UBQLN1 (ubiquilin 1)
- RAB33B (RAB33B, member RAS oncogene family)
- ATG2A (autophagy related 2A)
- LRRK2 (leucine rich repeat kinase 2)
- YKT6 (YKT6 v-SNARE homolog)
- TOM1 (target of myb1 membrane trafficking protein)
- RAB23 (RAB23, member RAS oncogene family)
- LYST (lysosomal trafficking regulator)
- TFEB (transcription factor EB)
- MAP1LC3A (microtubule associated protein 1 light chain 3 alpha)
- ATG9B (autophagy related 9B)
- CLVS1 (clavesin 1)
